Compound: iodoacetamide
Species: Homo sapiens
Database: DSigDB
Evidence: ChEMBL activity

Targets (12):
- THPO (thrombopoietin): Potency 3162.3 nM
- KAT2A (lysine acetyltransferase 2A): Potency 10000.0 nM
- USP2 (ubiquitin specific peptidase 2): Potency 25118.9 nM
- GLA (galactosidase alpha): Potency 22387.2 nM
- HSD17B10 (hydroxysteroid 17-beta dehydrogenase 10): Potency 15848.9 nM
- MPHOSPH8 (M-phase phosphoprotein 8): Potency 8912.5 nM
- KDM4E (lysine demethylase 4E): Potency 31622.8 nM
- ALOX15 (arachidonate 15-lipoxygenase): Potency 31622.8 nM
- TP53 (tumor protein p53): Potency 6309.6 nM; Potency 5011.9 nM
- CYP3A4 (cytochrome P450 family 3 subfamily A member 4): AC50 63.1 nM
- ALDH1A1 (aldehyde dehydrogenase 1 family member A1): Potency 28183.8 nM
- EHMT2 (euchromatic histone lysine methyltransferase 2): Potency 2377.8 nM; Potency 631.0 nM
